# Dentin dysplasia type I

Organism: Homo sapiens
Source: Orphanet rare diseases and associated genes

Dentin dysplasia type I (DD-I) is a rare form of dentin dysplasia (DD) characterized by sharp conical short roots or rootless teeth.

Associated genes (2):
- SSUH2 (ssu-2 homolog): disease-causing germline mutation(s), PMID:27680507
- VPS4B (vacuolar protein sorting 4 homolog B): disease-causing germline mutation(s) (loss of function), PMID:27247351

Identifier: ORPHA:99789
Parent terms: is a Dentin dysplasia
